MP:0002465 abnormal eosinophil physiology
Mus musculus, Enrichr library MGI Mammalian Phenotype 2017

Set type: genes associated with a phenotype

Genes (9):
- Csf2rb (colony stimulating factor 2 receptor, beta, low-affinity (granulocyte-macrophage))
- Cxcr2 (C-X-C motif chemokine receptor 2)
- Fyn (Fyn proto-oncogene, Src family tyrosine kinase)
- Gnai2 (G protein subunit alpha i2)
- Icam2 (intercellular adhesion molecule 2)
- Il1rl1 (interleukin 1 receptor-like 1)
- Inpp5d (inositol polyphosphate-5-phosphatase D)
- S100a4 (S100 calcium binding protein A4)
- Spred1 (sprouty protein with EVH-1 domain 1, related sequence)
